Organism: Homo sapiens
Source: GTRD 20.06
Method: at least one ChIP-seq meta-cluster of the factor in the promoter, -1000 to +100 bp from the transcription start site

Bound genes (338):
SETD5, ICMT-DT, RPS23, SNORA7A, SEC31A, ELAPOR1, SMCHD1, MEIS2, INTS5, LINC00426, MECOM, SNORA78, IRS1, RPL8, GOLM2, SVIL, DDX39B-AS1, HDAC8, SNHG17, NDUFAF6, RPS10-NUDT3, GFM2, SLC71A1, RPL5, MAPK10,
RCBTB2, ENSG00000225978, ZNF16, STX6, RHOQ, BASP1-AS1, DHX9, ENSG00000281311, WDR77, E2F3, WWP2, MFF, ENSG00000221031, UBE3C, SNORD104, EIF4ENIF1, DPYSL2, AL121845.4, RPL37A-DT, ZNF398, SLC25A11, TRIM41, UBE2I, LAMTOR5-AS1, DPP8,
STK3, KCNJ5, H2BC11, SEC62, FOXS1, TP53I3, LINC02772, AC133550.3, RPL34P30, ZNF718, FANCB, MIR1972-2, RPS2, ENSG00000213904, NUP188, DMTF1, PRRC2C, RIBC1, CPVL, KLHDC9, TMEM79, ZFHX3, UBE3B, VEZT, AC078909.1,
RPL11, ENSG00000187172, TMEM232, C19orf48P, HSPB9, PMEL, DLX3, ENSG00000253603, ENSG00000260778, CDC27, TK1, ACYP1, MIR4734, NUP155, FGF7, SLC8A3, IFRD1, ENSG00000255513, ENSG00000268744, RPL10A, EFCAB7, GMFB, ARG2, AL138831.2, HNRNPU,
OPA1, MIR4638, FANCI, RBBP4, LSM8, CEACAM19, RPS15A, DMC1, CCT4, PCBP2, AC116667.1, CFAP276, RPL17-C18orf32, PRPF4, RPL36, SRP19, RHOXF1P1, ENSG00000259322, RNU6-1, GBA1, EIF3F, LUC7L3, ENSG00000255198, ZDHHC6, ZNF335,
CCAR1, MRPL44, RPL15, TOX4, ZC2HC1C, ENSG00000245322, RSBN1L, TGM2, ZNF408, RPL3, SNORD54, LOC124900537, ZNF462, MDGA1, SMYD2, RPL37A, RNA5SP395, SMARCC1, TSLIG2, PDHX, PCOLCE, TGS1, ENSG00000229766, DDX39B, COMMD1,
ERVK3-1, NR2F1, AC092171.4, SNORA50C, ISLR2, EEF1A1, CDCA7, MTBP, SMARCD2, RPS20, SLC25A44, ZBTB20-AS4, SF3B3, SMC4, POLR3B, STRIP2, PNO1, ENSG00000272250, DNAAF10, PSMD1, TIMM9, ZNF268, MOSPD2, MDM2, RPS7,
RN7SL521P, ENSG00000237141, RPL37, SLC4A5, ENSG00000272869, NDUFAF5, KCTD10, DHX58, RNPS1, ZMYM3, YEATS2, SAT1-DT, ALKBH1, FLI1, H2BC4, VPS52, SAT1, SEMA3A, ATP6V1E2, DHX29, RAB2B, ARHGAP1, SNORD84, ENSG00000180385, DNA2,
RPL29, CSE1L-DT, RPL32, ADAMTSL5, MCM3, CA5BP1, VPS51, CCDC97, RAB18, ENSG00000249345, MAP3K8, PAXBP1, SMAD4, EPCIP-AS1, ZNF799, PDZD2, ATAD3A, ZNF8-DT, TVP23B, ENSG00000272647, Y_RNA, PHIP, MRPL13, TMEM18, WDR76,
AARS1, PSEN1, CSNK1D, STAT6, KIAA0586, KDM4A, TYK2, RPL27, HYCC2, TMEM52B, SNORD15A, ENSG00000203362, DRC9, RPS6KB1, EZH1, RPL7, PUM1, FZD1, PCOLCE-AS1, UBE2M, ANXA2, LAMTOR5, PHF20, SMG8, AP002993.1,
ATP5PB, KAT2A, RPL35A, TXNIP, RBM5, TNRC18, RIF1, CREBZF, NOP10, SNX16, SNORD58B, ZFX, LINC00960, ENSG00000218502, EMC3, NKIRAS1, NACA, ZBTB20, ANKLE2, KMT5B, ARHGEF1, APIP, RPL17, ZBED8L, RPL24,
DEGS1, MFF-DT, RPS14, NR2F1-AS1, NSA2, BASP1, SNHG25, AIFM2, SMC1A, IGFL4, RPL39, RPS10, RPS4X, AC003685.1, ESF1, CSTF2T, PGK1, SH2B1, ASB15-AS1, SNRPB, SLITRK3, RPL41, ICMT, ZNF721, MTCO3P12,
XPO5, RNF167, ITGB3BP, NREP, USP47, ABCA11P, ZNF827, AFMID, ARPC5L, SNORD43, ENSG00000213440, FGFBP3, C10orf143, ENSG00000274915, ENSG00000272994, COG4, FBXO11, DHX15, ZNF425, ZNF655, TUBD1, ANKRD55-AS1, NUTM1, MPV17, SMG5,
BRWD3, RPS3A, ZNF317, VTI1A, RPS18, SRSF11, NDUFB3, EIF4G3, HMGA2, ENSG00000233885, RPL6, RPS3, RAB5B

Factor: ZZZ3 (zinc finger ZZ-type containing 3)
